Organism: Homo sapiens
Source: Harmonizome dataset GeneRIF Biological Term Annotations
Set type: biological term
Association: gene-biological term associations from literature-supported statements describing functions of genes
Measurement: association by literature curation

Genes (88):
- ABCC1 (ATP binding cassette subfamily C member 1 (ABCC1 blood group))
- ACADS (acyl-CoA dehydrogenase short chain)
- AIP (AHR interacting HSP90 co-chaperone)
- ALB (albumin)
- ALKBH1 (alkB homolog 1, histone H2A dioxygenase)
- ALOX5 (arachidonate 5-lipoxygenase)
- APOA1 (apolipoprotein A1)
- APOB (apolipoprotein B)
- APP (amyloid beta precursor protein)
- BACE1 (beta-secretase 1)
- BIN1 (bridging integrator 1)
- BTK (Bruton tyrosine kinase)
- C4A (complement C4A (Chido/Rodgers blood group))
- C4B (complement C4B (Chido/Rodgers blood group))
- CASR (calcium sensing receptor)
- CFTR (CF transmembrane conductance regulator)
- CHGA (chromogranin A)
- CRYAB (crystallin alpha B)
- CRYGC (crystallin gamma C)
- CSDE1 (cold shock domain containing E1)
- CSF3 (colony stimulating factor 3)
- CXCL13 (C-X-C motif chemokine ligand 13)
- CXCL8 (C-X-C motif chemokine ligand 8)
- DEFB1 (defensin beta 1)
- F13A1 (coagulation factor XIII A chain)
- F5 (coagulation factor V)
- F8 (coagulation factor VIII)
- GALNS (galactosamine (N-acetyl)-6-sulfatase)
- GNPTAB (N-acetylglucosamine-1-phosphate transferase subunits alpha and beta)
- GSAP (gamma-secretase activating protein)
- HBA1 (hemoglobin subunit alpha 1)
- HBA2 (hemoglobin subunit alpha 2)
- HBB (hemoglobin subunit beta)
- HFE (homeostatic iron regulator)
- IL2 (interleukin 2)
- ING5 (inhibitor of growth family member 5)
- ITGB2 (integrin subunit beta 2)
- JAK2 (Janus kinase 2)
- KCNJ2 (potassium inwardly rectifying channel subfamily J member 2)
- KL (klotho)
- LMAN1 (lectin, mannose binding 1)
- LMNA (lamin A/C)
- LRPAP1 (LDL receptor related protein associated protein 1)
- LTBR (lymphotoxin beta receptor)
- MCFD2 (multiple coagulation factor deficiency 2, ER cargo receptor complex subunit)
- MDM2 (MDM2 proto-oncogene)
- MID1 (midline 1)
- MIF (macrophage migration inhibitory factor)
- MIR17 (microRNA 17)
- MIR92A1 (microRNA 92a-1)
- MMP7 (matrix metallopeptidase 7)
- MMP9 (matrix metallopeptidase 9)
- MPO (myeloperoxidase)
- MT-TD (mitochondrially encoded tRNA aspartic acid)
- MUC2 (mucin 2, oligomeric mucus/gel-forming)
- NUP107 (nucleoporin 107)
- NUP133 (nucleoporin 133)
- ORM1 (orosomucoid 1)
- PDCD5 (programmed cell death 5)
- PENK (proenkephalin)
- PGK1 (phosphoglycerate kinase 1)
- PMP22 (peripheral myelin protein 22)
- PRDX2 (peroxiredoxin 2)
- PRL (prolactin)
- RAB27A (RAB27A, member RAS oncogene family)
- S100B (S100 calcium binding protein B)
- SAT1 (spermidine/spermine N1-acetyltransferase 1)
- SLC1A3 (solute carrier family 1 member 3)
- SNCA (synuclein alpha)
- SP1 (Sp1 transcription factor)
- SUMO3 (small ubiquitin like modifier 3)
- TBX20 (T-box transcription factor 20)
- TINF2 (TERF1 interacting nuclear factor 2)
- TNFSF14 (TNF superfamily member 14)
- TOP1 (DNA topoisomerase I)
- TP53 (tumor protein p53)
- TTR (transthyretin)
- U2AF1 (U2 small nuclear RNA auxiliary factor 1)
- U2AF2 (U2 small nuclear RNA auxiliary factor 2)
- UGT1A3 (UDP glucuronosyltransferase family 1 member A3)
- UGT1A4 (UDP glucuronosyltransferase family 1 member A4)
- UGT2B10 (UDP glucuronosyltransferase family 2 member B10)
- UTS2 (urotensin 2)
- VAMP2 (vesicle associated membrane protein 2)
- VEGFA (vascular endothelial growth factor A)
- VEGFD (vascular endothelial growth factor D)
- WT1 (WT1 transcription factor)
- ZNF593 (zinc finger protein 593)

Gene list: tertiary
